Organism: Mus musculus
Source: SMPDB, Enrichment Map gene sets
Note: members projected from human orthologs

Genes (21):
Cs, Sdhd, Pdhb, Idh3a, Dlst, Dld, Sdhc, Pdha1, Idh3g, Dhtkd1, Fh1, Dlat, Pcx, Aco2, Sdhb, Idh3b, Mpc1, Mdh1, Suclg2, Suclg1, Sdha

Pathway: Pyruvate Dehydrogenase Deficiency (E2)
Identifier: SMP0000551
